# RBPJL (recombination signal binding protein for immunoglobulin kappa J region like)

Organism: Homo sapiens
Source: ChEA3 tissue library, skin
Content: genes co-expressed with the factor in samples of this tissue

Co-expressed genes (300):
RP11-536C10.19, RESP18, RP11-505P4.5, ADIG, RP11-495P10.4, SPATA31D2P, CLUHP8, TM4SF5, OR51A9P, RP11-109E12.4, MTND1P5, RP11-503I22.2, RP11-640A1.4, SIGLEC21P, AP000567.27, HLA-S, RP11-118M12.2, IGHVIII-20-2, SNAPC5P1, MTND5P4, AC005178.1, RP11-955H22.4, OR4A2P, ADAM24P, DEFB113,
CTD-2027G2.1, TEKTL1, RP11-776A13.2, DUX4L33, CHMP1AP1, RP11-690C23.5, RP11-44N17.2, RP11-539D10.2, FTH1P27, WIZP1, SLC6A18, OR2B8, SERPINA2, OR5AC4P, DUX4L17, OR7E87P, OR52I1, RP11-757O6.4, AC103564.6, OR5AC1, HMGB3P13, SLC9B1P4, RP11-74K11.1, GUCY2GP, OR4H12P,
RP11-179D22.1, RBMXL2, FAM27E2, CICP18, CEACAM16, VN1R5, FAM90A8, RP11-242C24.3, RP11-77B22.1, RP13-395E19.4, FSCB, SNX18P24, OR2T2, UROC1, RP13-726E6.2, ENO1P2, PTCHD3P2, CICP19, FIGLA, POLR3KP2, CTD-2501O3.2, CYP11B1, RP11-698E18.1, OR51C4P, GNAT3,
OR8A1, EIF4BP4, C20orf202, OR10AD1, CTB-60E11.12, RPS7P2, AC010141.4, TARDBPP1, THAP12P8, RP11-182E14.1, GAD2, BTNL3, OR3A3, RP11-719L21.1, DMRTC1B, RP1-127L4.10, OR6C68, KRT18P2, MTND5P8, TBXT, C16orf90, PGBP, SLC7A15P, ACSM5P1, TSPY5P,
TSEN15P3, RP4-810F7.1, DEFB106A, CCR12P, ELOCP30, RP4-551E13.2, ACTR3BP6, OR7A3P, MTND2P3, RP11-613H2.1, RP1-90J4.2, RPL12P45, RP11-810P12.6, RP4-657M3.2, FTLP18, RP11-164N20.2, OR9I3P, RP11-111G20.3, RP5-967N21.2, OR5K4, OR10T2, OR4A41P, MTND1P26, AC092568.1, RP11-137P24.5,
AC023347.2, RP11-98P2.1, PLA2G12AP2, UBE2DNL, KRT18P50, FRG2GP, AC127383.1, RP11-25D10.2, RP11-338C15.2, CCT8L1P, FAT1P1, SNRPGP1, CH17-13I23.2, OR7E108P, RP13-177J6.3, CORO7-PAM16, MARK2P15, OR4A10P, OR1G1, CTD-2151A2.3, CEACAMP4, MTND1P6, VDAC1P9, IL27, SULT1D1P,
FAM177A1P1, RP11-460B17.1, OPTC, CASR, OR1B1, AC087499.7, ACTL7B, RP11-432M8.11, SPATA31A6, ALLC, OR4A47, TEX101, OR10R2, RP1-139D8.6, OR7E116P, LMX1A, TULP3P1, CHAT, RP11-131M6.1, FKBP4P7, GXYLT1P6, RP11-38O14.5, TRGV9, RP11-757O6.7, GFRA4,
OR4F7P, MSGN1, RP11-12A20.6, RBMY1J, CR848007.5, RP11-807E13.3, RPS3AP35, HMGB3P32, RTEL1P1, OR2AP1, PABPC1P13, RARRES2P11, CH507-254M2.5, GPR31, VN2R3P, FAM30C, MEIKIN, PIEZO1P2, GAB4, ADAM21P1, SLC22A24, RBPJP2, OR4N2, BOD1L2, AC006987.4,
KRT8P42, RP11-281P11.1, IL4, RP11-17M15.2, CYP2AB1P, GAPDHP52, C5orf67, PGLYRP2, CLUHP10, AC104698.2, NLRP2B, AF003529.2, GARIN5B, DUX4L19, ARL2BPP4, OR2F1, DUX4L34, SPATA31D3, RP11-62G11.1, CT476828.20, RP11-126O22.8, NXPE2, CH507-236L23.5, RP1-90J4.3, ADAM3B,
COL6A4P2, HDGFL1, KRT18P48, AC006987.6, OR6C3, KCNJ9, CST5, GPR151, RP11-666A1.4, RAD23BP2, RP11-485O14.1, RPL31P40, CRIP1P2, RP11-481L19.3, CRPP1, KRT8P46, CTC-311G1.2, AC005779.2, BRWD1P2, CROCC, RP11-511I11.2, DOCK11P1, HMGCLL1, AC079355.1, DEFB135,
OR52J2P, CCND2P1, IGLL3P, TNP1, CYP2G1P, RP11-577N1.2, RP11-501M7.1, MTND1P16, CTC-507E2.2, RP11-72K17.1, ZNF705CP, NPM2, MCF2L, TBC1D3P2, RP11-174F8.1, CICP3, TRIM43, CICP16, RP11-402P6.13, VWC2L, OR7E86P, SUMO2P15, C11orf40, RNASE11, HAPLN2,
RP5-934G17.6, MROH2B, RP11-430A19.2, HTR4, OR52B1P, NHERF4, SNX18P2, CTD-2302E22.1, RP11-452K20.1, RP11-249L12.1, MTND3P21, IZUMO1R, CHIA, IGBP1P3, OR52P2P, PHB1P2, ELOA3P, QRSL1P2, OLIG2, RP11-548K12.2, PNLIPRP2, TRIM50, MTCO1P55, AVPR1B, RP11-529J17.1
